# medial cortex septin ring

Organism: Candida albicans SC5314
Source: Gene Ontology annotations
Aspect: cellular component
Evidence codes: IEA electronic annotation

A ring-shaped structure that forms at the medial cortex of a symmetrically dividing cell at the onset of cytokinesis; composed of members of the conserved family of filament forming proteins called septins as well as septin-associated proteins.

Genes annotated directly (3):
- CDC10 (septin): located in, IEA
- CDC12 (septin): located in, IEA
- CDC3 (septin): located in, IEA

Identifier: GO:0036391
Parent terms: is a septin ring; is a cleavage apparatus septin structure; part of medial cortex
